# combined oxidative phosphorylation deficiency 33

Organism: Xenopus tropicalis
Source: Alliance of Genome Resources disease annotations
Evidence codes: IEA electronic annotation

A combined oxidative phosphorylation deficiency that has material basis in homozygous or compound heterozygous mutation in the C1QBP gene on chromosome 17p13.2.

Associated genes (1):
- c1qbp (complement component 1, q subcomponent binding protein): implicated via orthology, IEA based on C1QBP (Hsa)

Identifier: DOID:0111495
Synonyms: C1QBP-related condition; COXPD33
Parent terms: is a autosomal recessive disease; is a combined oxidative phosphorylation deficiency
